# R380A 1487

Organism: Homo sapiens
Source: Enrichr library Enrichr Users Contributed Lists 2020
Set type: gene lists contributed by users
Resource: https://maayanlab.cloud/Enrichr

Genes (1281):
ARL5C, FGD4, KIF3C, CCNB2, CHD3, APC, SRPK1, STAP1, ENG, CHID1, TLR4, DCN, LRRC32, PSG8, ADGRE2, MICAL2, EPHX2, XYLT2, STAT2, HIVEP1, CD72, AHNAK, CLEC4D, RAI1, POLQ,
CEP290, AOAH, FABP7, LYST, TREM1, UST, SLC25A15, ARHGAP24, NUMA1, CLCN7, TGFB2, ZMIZ1, CYP11A1, PARP1, PALLD, RIN2, IGF2BP2, TM7SF2, NOD2, DVL2, AXL, MESD, COL5A3, TFDP2, AKAP10,
NDUFA3, MICALL1, TATDN2, NCOA4, HIVEP3, BSN, HEATR1, NOL8, SNAPC1, SLC14A1, ABCC3, BTG1, S100A11, CENPE, IRAK2, SLC36A2, GGA2, PDIA4, NRP2, PLXNC1, NCOR1, MCEMP1, STAR, DUSP16, CD74,
EIF4EBP1, TAF4, RAB31, APBA1, CEACAM5, HERPUD1, AGAP1, CIITA, COMP, PLA2G4A, LRRC25, RNF166, ARID1B, CREM, AEBP1, MTUS1, SLC25A32, ZFHX3, CUX1, KSR2, PLXND1, KIF3B, CEACAM6, CDC42, NASP,
MDN1, FXYD5, LYN, TNC, JMY, TIPARP, CCNA2, LRP6, SGK1, UBE2C, PKM, RRAGD, FCGR2C, CHMP4BP1, ARHGAP39, PARPBP, POMK, SMOC1, ACOX3, APBB2, STARD9, SDC1, DPEP2, SFSWAP, SLTM,
STUM, LTBP3, HMGA1, ST6GAL1, PAOX, RYR1, FGF2, TPM2, NIPA2, MID1, PRELID1, TBC1D8, TMEM200A, EPHA4, ALAS1, ADGRE5, ORMDL2, UCP2, ANKRD50, MGAT5, IRF7, COL6A2, TTC39B, RASA4B, ZMYND8,
IFRD1, ARRDC3, JAM2, NPY4R, SELENOW, TMF1, AIG1, P2RX7, TIMP3, TNRC6A, EHMT1, SACK1F, CBFA2T3, ADAMTSL4, TUBA1A, BGN, ADAM8, PLAU, TGM2, LENG8, DCSTAMP, SORBS3, SMURF1, ZBTB38, SEMA4D,
TMED10, DLGAP5, TRERF1, KRT18, CACNA1A, ABTB2, DTX4, C2CD3, SIGLEC24P, TBC1D31, FBN1, WDR81, RPN2, P2RY12, HAL, CBX7, FANCD2, SMIM3, MRAS, ATRNL1, IGKV3D-11, SP100, TCIRG1, ENAM, EIF2AK4,
WDR91, OGT, MAP4K1, DKK2, PGM2L1, ITGA4, LONRF3, DMWD, TPD52, SERINC2, PCYOX1, ARHGAP17, SAFB2, PER3, ARHGAP45, PLEKHG1, DHX58, GPR141, PLK3, TFEB, CCDC88C, SVBP, SLC25A37, PLA2G2D, IGF2BP3,
PRAG1, SAA2, ATG9A, YLPM1, KLHL38, SIPA1L2, ADAM15, FTO, C5AR1, MGA, LRRC20, WWP1, OSTC, PNP, NCOR2, AACS, CAV1, KMT5A, ZC3H12D, MAGED1, MKI67, SRXN1, IL7R, BPTF, SAA1,
MFSD12, ITGAM, PYGB, DRAM1, RNASEL, GALNS, TPST1, MAP1A, TRPM4, NR5A1, TMEM256, ADAM12, PDGFRA, ERCC6, KRT7, COL3A1, USP2, TRIM37, CMTM6, UNC45A, HSPH1, CCRL2, SIPA1L1, LPP, MTURN,
PPARG, NSMCE1, SLC31A1, HSPB7, PARM1, MGST1, SLC12A8, MSMO1, GAB1, SPEN, AHRR, CD300LD, USP31, ASAP2, GNAI3, TUSC1, SERPINE1, TMOD3, AHR, ZC3H4, LTC4S, RHOBTB1, CRACR2A, CEP70, LTBP4,
CLK4, PPFIBP2, KCNQ3, CDC42EP3, MAMDC2, ADAMTS10, IL1B, TIMD4, ATG101, XDH, IGF1, LRRK2, PLCG1, NUCB2, CTSC, TPX2, OAS3, GLUL, RASA4, DHPS, PDCD4, BEX4, GOLGA4, ARID5B, CALM1,
ABHD2, LSS, RFFL, IL18BP, NRXN2, SLC16A3, MCF2L, INPP4A, FZD7, ANKFY1, ZFYVE26, MARVELD1, FCER1G, TMEM154, CDC42BPG, RTP4, SLC7A7, SCAMP1, MS4A4A, SLC28A2, TRIM59, MYO1F, PTGIS, ATF3, DHRS1,
CDC37L1, SMC4, WFS1, CRTC3, CNTRL, LAMA1, PRSS35, SIGLECL1, NAAA, SMG1, NUPR1, LDLR, DOCK4, FGL2, RPS6KA2, TTC9, DNMT3A, TMEM119, MBOAT7, STAT3, JUP, PTAFR, FIRRE, HECA, DBI,
POGK, SOCS3, PPT1, PRDX6, ARHGDIB, TEAD2, PIK3CB, SLC12A2, BUB1, PLEKHA1, TM4SF19, LGALS9B, MYADM, TM4SF1, PRKCH, DMBT1, NEDD4, CPEB4, PTPRS, FLRT2, SEMA3C, IDE, DENND3, FAM217B, NXN,
RBM25, CEP350, TUBGCP4, ARMC2, SNX30, FBXL5, PSRC1, NRG1, SPARC, IQGAP2, EFCAB5, MAP6, EPHX1, ZC3H12A, NRAP, PER2, CNST, PLBD1, IGF2, ASXL2, FCGR2A, KIF13B, NFKBIZ, KIF18B, IL27RA,
TRIM36, PSG3, LY9, TOR4A, HIC1, TRAPPC9, KLHL3, SLC16A6, PLIN2, SUSD2, CKB, HERC6, ALS2, TXNDC5, C3AR1, ANPEP, GSR, NEIL3, CAPN11, BMPR1A, SHISA5, PTGIR, SETD2, DCBLD2, CD9,
XAF1, FLOT1, PSG4, AKT3, ARFGEF1, FAM193A, BMP2K, HTRA1, TMA16, KIF20B, PAPSS2, FOXQ1, NLRC3, EDNRB, TTLL4, SNX7, SRRM2, DTNBP1, EFR3B, PACS2, KIF11, BICD2, PLEKHN1, PLXDC2, TINAGL1,
SYNPO, VPS36, PDIA3, USP22, ANKRD12, FDXR, TNF, SELENON, PIM1, TNS1, ACVRL1, CAB39L, ACE, SOD2, UCK2, SURF4, LIPA, CD14, KNSTRN, PARVG, UPK1B, ACTN1, COL1A2, DIAPH3, GABARAPL3,
SPECC1, ARG2, UCP3, SERPINB2, FLNC, YPEL2, DMPK, EPS8, CCL5, SNX25, CEACAM7, TIMP1, HS3ST1, LGALS3, ESRP2, STK10, ODF2, LCN2, ST8SIA6, CLEC4E, TUBA1B, KLHL21, R3HDM1, SYNE2, DOT1L,
GOT2, MACC1, OSBPL9, TNRC6C, NCK1, SYNJ1, KCNN4, RORA, SUN2, HS6ST2, SMAP2, STARD4, UBA7, MBTD1, CASP12, PPP1R9A, SULF2, COL6A3, NFKBID, MET, BLNK, ARL11, CCR5, NCAPG, NINL,
ANKRD11, N4BP1, GFOD1, MATK, ME1, TET3, LMO2, SENP2, XIRP1, CXCL13, MYO9A, NAPRT, NHSL2, IFITM3, TOX2, DHRS3, GALNT9, SYNE3, PMAIP1, PLEKHO1, ATP2B1, KCNN3, SCARB1, MYRF, GADD45A,
COA3, TREM2, CREBBP, AXIN2, EPB41L3, GPR157, IL18, PLEKHM2, PNPLA7, RIN3, MGARP, AP2S1, INPPL1, BUB1B, ZRANB3, FLCN, ROCK2, GPRC5C, SCAMP5, NUS1, JMJD1C, ATP8B4, TNFAIP3, LUC7L3, DENND1A,
MAP4K3, GNL3, SIRPA, MAFF, FLNB, CPNE8, NKTR, CALML4, CGREF1, CHD6, RGS1, EVL, SPOCK2, ANKRD55, ICE1, APP, IKZF1, B4GALT6, SELP, SLC16A10, ARHGAP1, NCOA6, SGMS1, IGKV3-7, LDHA,
SNX1, LYZL4, PSG6, NDUFB10, TECPR1, ACLY, SLPI, ADGRE1, GMPS, F13A1, DNAH12, ARHGAP19, MYO10, RASSF2, GYS1, SSR4, MVK, RAB27A, PCMTD1, ACP5, GGTA1, EFEMP2, MACF1, BST1, DGKZ,
GPR137B, SMARCA1, SLC75A1, HECTD4, DDIT3, BLVRA, FAM20C, PLAUR, RAC2, PHTF2, EBP, NBN, PON3, MYH9, IGKV3-11, BCL2, CREB5, ATP8A1, PLEKHM1, FGD6, TJP1, NFX1, CISD3, TSC1, COL18A1,
SMPD3, MRAP, NFKBIA, AMZ1, ACVR1B, AQP9, RAD51, ALCAM, LGR4, ERGIC1, VAT1, DAB2, NR5A2, KLF9, LGALS9, CD22, VCAM1, NIPBL, FOXF2, HBEGF, AHNAK2, SPRED2, KCNK13, CTSK, KIF15,
ERMP1, CLU, BMP1, LMAN1, GSN, PLXNA1, ADI1, LGALS8, PIANP, ZFC3H1, MSLN, CYSLTR1, RAMP1, ZBP1, PNISR, CDH2, RRAS, GPNMB, ARHGAP27, EDIL3, MS4A4E, C1RL, SLC12A7, TMC8, MMP19,
BHLHE40, FAM193B, TSPAN14, NNMT, IRF9, PRKCB, CREG2, LGALS9C, PDE7B, CRLF3, NIN, DPYSL3, COPZ1, CDCA3, MFSD6, SYP, MCOLN2, ANKS3, GRAMD4, RASGEF1B, PHLDB1, ABCA6, UTRN, CYP27A1, SOWAHC,
GNB4, LRRCC1, UBR4, TRIO, HPGD, FBXO32, CTTN, PAN3, PCOLCE, RILPL2, NES, CAPN15, NEAT1, PHLDA3, ANKRD24, KSR1, RCAN1, PLA2G15, SYT7, DDOST, P4HB, DYNC1H1, NPC1, XIST, SLC38A6,
ANKDD1A, NFIL3, CCND3, CARHSP1, RELL1, ZBTB18, RAB5C, GPR155, WNT7B, HTRA3, ARHGAP6, TOP2A, PPCDC, STARD7, IGDCC4, ATP1B2, PLS3, NAA25, TOR1AIP2, INHBB, ZNRF1, BAZ2B, TLR3, ESCO1, NBEAL1,
TNFSF12, CACNA2D1, SLC10A6, CLEC10A, RNF157, NOSTRIN, KMT2A, ZDHHC9, REM1, MLXIPL, MITF, ARPC3, RTN4RL2, ANLN, GSE1, KCNQ1, TEC, FBXL19, ASPNAT, EIF4A2, PRTN3, COX7B, SLAMF7, ADO, HCK,
PSG7, ACOT7, ACSS1, WSB1, ZCCHC2, RHOU, ENGASE, FBXO9, MEFV, SLC9A4, GTF2H1, SEMA6D, TMEM37, SLC45A4, R3HDM2, KRT76, IPO13, CD164, KCNJ2, FSTL1, ADORA3, TCP11L2, FAM78B, VPS13C, ADAP2,
ZCCHC24, IKBKE, CNDP2, MB21D2, CD300LF, EPS8L1, CX3CR1, GALNT7, ANGPTL2, UGCG, GLIPR1, MTR, SLC44A2, CCDC88B, TNFSF12-TNFSF13, KMT2B, PERP, BMPER, PKP4, IER3, PAXBP1, CPXM1, LPCAT1, LRRC4, KNL1,
BRPF3, TBC1D14, CLIC1, STAT4, ACIN1, LY86, TFEC, HERC1, LSR, OAZ2, DNAJC12, VILL, TGFBI, TMEM245, CDK18, GPSM2, GRK3, SHPRH, ROBO2, RPL10A, ADAM9, COL5A2, IGKV3D-15, GPCPD1, IGKV3-15,
PLEKHG5, SEMA6B, XBP1, CCR1, DDX60, KAT6B, IRF2BPL, NQO1, PRRC2B, FDX1, GPR68, CCL7, CENPF, EGR2, PF4V1, CLEC5A, UBL5, SEC11A, GOLGB1, DNA2, EGR1, ALDH1L1, HIPK2, GPR35, NELFCD,
PPBP, IFITM2, SLC27A1, FKBP9, CPNE2, SDC4, ALOX15, RASL10A, DPYSL2, GALNT6, PHLPP1, LASP1, SRGN, BDP1, SLC6A8, VWF, SLC29A1, SLC26A11, HAUS8, NPY4R2, SQLE, ASAP1, MMP8, SNX27, FCGR2B,
HSD17B4, GPR176, CABIN1, FBXW4, MINK1, ZFYVE28, TRAF5, TRAM2, STK17B, SMC2, P2RY1, ILF3, SERP1, LY6E, LRG1, BCL3, MLLT6, GDA, TET2, FBLN2, PCNT, CDK1, RUFY3, RANBP10, CIPC,
TNFSF14, LAMC1, FKBP14, FAM219A, FGF1, IL13RA1, GIGYF1, GOLGA3, CACNA1D, BSCL2, STAC2, ANXA1, PSAT1, ALOX5AP, DUSP6, PHKA2, LPL, SLC39A14, SLF2, CREBRF, SEC22C, ZC3H12C, SLC9A9, MYO9B, GLRX,
RAB3IL1, DHCR24, MALT1, TMEM38B, VSIG8, CMYA5, ATAD2, CFP, TECR, SPP1, SYT11, TMEM26, SDC3, S100A8, ATP6V1C1, FNIP1, NRN1, DENND2A, GAPDH, MILR1, SPATS2, HFE, PRRC2C, CEP250, LFNG,
SLC26A2, TFRC, SUSD6, CKAP4, THSD1, CRYAB, C1QTNF6, IL20RB, SERTAD3, ADCY7, KRT14, PCF11, SEC23B, PTPRA, CARD10, ARID5A, RUSC2, IGKV3D-7, ZC3H18, PIK3AP1, PRDX2, IQSEC1, PDGFB, ATP6V0D2, CHMP4B,
ACSS2, INF2, HNRNPLL, IFI44, MARCO, ERMARD, MICAL1, DAGLB, HIF1A, MAPKAPK3, SLC25A25, CAMTA2, INTS6L, TMSB10, IFNAR2, HR, PHACTR1, OAS2, BTBD19, RASGRP3, BST2, TNFSF8, DNPEP, KMT2C, CADPS2,
DENND4C, TPR, PYCARD, ATP1A3, CHST15, NTPCR, IST1, ATP11A, SAMD8, GRK5, SLC6A12, MAN2A1, FLOT2, CD28, FADS2, EZR, SFXN5, IGKV3-20, AP1B1, HPGDS, CDC7, COXFA4, SPRYD3, RIC3, ASPM,
NUP93, FPR1, ITGAX, RGS16, PLEKHM3, NTN4, KLHL24, RNF144B, CCDC88A, PSG9, FNIP2, SLC2A9, MALAT1, HMMR, MTDH, HVCN1, PLOD1, PDP1, IGKV3D-20, PLK2, PRKCD, PXK, THBS1, PICALM, GAS2L3,
AP2A2, DCK, GCLC, LEPROT, LOXL3, AKAP9, RASSF8, CASP4, TTC3, GABARAPL1, DGKG, CD38, CASP5, VCL, VCAN, MDFIC, EYA4, RSRP1, UVSSA, TRAF3IP2, SLC68A1, TNS3, ELK3, NUSAP1, ANKRD26,
NFE2L2, GSTM2, TGM1, RCBTB2, CDCA8, PILRB, NEDD4L, TRRAP, TENM4, ECM1, MTSS1, OSBPL3, PHF20L1, SLC31A2, TPRA1, BHLHE41, KIF21B, PRC1, PLXDC1, NUAK1, FNBP4, IGKV3OR2-268, CD274, ARG1, RARB,
GPR146, PFKFB3, SH2B1, YY1AP1, ATP6V0A1, CEP162, RASGEF1A, MYO5A, GABBR2, ARID4A, LPIN1, SLC9A7, ORAI1, TRIM29, CALU, LAMA3, CSF1, PTMS, BRD1, BAHCC1, JAG1, PARP12, FHL3, LEPR, INPP5F,
CCDC50, MGAT4A, BCAM, CEACAM1, PDIA6, FDFT1, ALDOC, TNPO2, PSG1, TMC3, SQOR, NAB1, TLR5, PRR11, FKBP5, SERPINB8, S100A10, MMP2, CCNG2, COL1A1, ALOX5, NR1H3, TSPO, KLRG2, CDK14,
N4BP2L1, TCF7L2, MITD1, AEBP2, RELT, ACOT6, DDX17, CD36, CST7, RGL1, RRAS2, LDLRAD3, PTPN22, G3BP2, SYNE1, ARHGAP25, TANC1, TSPAN13, MED13L, MNT, KMT2D, TPPP3, GON4L, RASSF5, PLAT,
PLCB1, CD83, REV1, IFIH1, MMP12, AKAP7, CDK6, ANXA4, TUBA1C, SIGLEC1, VOPP1, WASF2, INHA, ZFP36L1, NXPE4, MEF2C, MMP14, TACC2, CLIP1, SLC16A9, MSR1, TNFRSF1A, ENO1, APOBEC1, ELOVL6,
PF4, NEIL2, NSDHL, LPXN, NAV2, GCNT2
